# phosphotransferase activity, phosphate group as acceptor

Organism: Candida tropicalis MYA-3404
Source: Gene Ontology annotations
Aspect: molecular function
Evidence codes: IEA electronic annotation

Catalysis of the transfer of a phosphorus-containing group from one compound (donor) to a phosphate group (acceptor).

Genes annotated directly (3):
- ADK1 (adenylate kinase): enables, IEA
- CTRG_04957 (adenylate kinase): enables, IEA
- URA6 (bifunctional uridylate/adenylate kinase): enables, IEA

Further genes annotated to more specific terms (4):
- CTRG_03468 (bifunctional thymidylate/uridylate kinase)
- YNK1 (nucleoside diphosphate kinase)
- THI20 (trifunctional hydroxymethylpyrimidine kinase/phosphomethylpyrimidine kinase/thiaminase)
- GUK1 (guanylate kinase)

Identifier: GO:0016776
Parent terms: is a transferase activity, transferring phosphorus-containing groups
Child terms with annotated genes: nucleoside diphosphate kinase activity (1); phosphomethylpyrimidine kinase activity (1); deoxynucleoside phosphate kinase activity, ATP as phosphate donor (1); nucleoside monophosphate kinase activity (3)
